# HeadandNeck_Roepman05_102genes

Organism: Homo sapiens
Source: GeneSigDB
Tissue: Head and Neck Cancer
Study organism: Human
Platform: Custom Oligo Array
Source paper: PMID 15640797, TableS21

Supplementary Table 2 Complete list of the 102 HNSCC predictor genes

Genes (88):
ABCA12 ADAM12 ADIRF ALOX12B AZIN2 CAPNS2 CD40 CEBPA CLIC3 COL5A1 COL5A3 COPG1 CTDSP1 DAPK3 DKK3 DMKN DNAH11 DSG3 E2F5 ECM1 EPPK1 FAP FBXL19 FTH1 GREM1
HOPX HPCAL1 IDI1 IER3 IFFO2 IL22RA1 IVL JMJD7-PLA2G4B KLK12 KRT23 LLGL2 LORICRIN LYPD3 MAL2 MALL MAN1B1 MDGA1 MICAL2 MMD NCOR2 NDUFB4 NT5C3A OSBP2 P4HA1 PALM2AKAP2
PARP9 PARVB PDZK1IP1 PGBD5 PGLYRP2 PI3 PLAU PLK2 POSTN PPL PPT2 PSMD2 RAD17 REN RGS5 RPL37A S100A7 S100A9 SAMD9 SERPINE1 SLPI SMC5 SPINK5 SPINK7 SPOCK1
SRP19 SSH2 SYCE1L TGM3 TMEM245 TNFAIP3 TPM2 TRGC1 UBA52 UTP15 WBP1L ZDHHC18 ZNF385B
